Organism: Xenopus laevis
Source: Alliance of Genome Resources disease annotations
Evidence codes: IEA electronic annotation

Associated genes (2):
- kcnt1.L (potassium channel, sodium activated subfamily T, member 1 L homeolog): implicated via orthology, IEA based on KCNT1 (Hsa)
- kcnt1.S (potassium channel, sodium activated subfamily T, member 1 S homeolog): implicated via orthology, IEA based on KCNT1 (Hsa)

Disease: developmental and epileptic encephalopathy 14
A developmental and epileptic encephalopathy characterized by refractory focal seizures developing by 6 months of age and arrest of psychomotor development that has material basis in heterozygous mutation in the KCNT1 gene on chromosome 9q34.
Identifier: DOID:0080439
Synonyms: DEE14; early infantile epileptic encephalopathy 14; EIEE14; malignant migrating partial seizures of infancy; MMPSI
Parent terms: is a early infantile epileptic encephalopathy; is a autosomal dominant disease; is a developmental and epileptic encephalopathy
